Curated Gene Ontology annotations of one organism
Evidence codes: ISS sequence or structural similarity

glucose-1-phosphate thymidylyltransferase activity (molecular function, GO:0008879)
- rmlA (Glucose-1-phosphate thymidylyltransferase): enables, ISS

Organism: Salmonella enterica subsp. enterica serovar Anatum
